# dohh

Organism: Homo sapiens
Source: Harmonizome dataset GeneRIF Biological Term Annotations
Set type: biological term
Association: gene-biological term associations from literature-supported statements describing functions of genes
Measurement: association by literature curation

deoxyhypusine hydroxylase/monooxygenase. This gene encodes a metalloenzyme that catalyzes the last step in the conversion of lysine to the unique amino acid hypusine in eukaryotic initiation factor 5A. The encoded protein hydroxylates deoxyhypusine to form hypusine in the mature eukaryotic initiation factor 5A protein. Alternative splicing results in multiple transcript variants.[provided by RefSeq, Feb 2009] (NCBI Entrez Gene Database, 83475)

Genes (4):
- DHPS (deoxyhypusine synthase)
- DOHH (deoxyhypusine hydroxylase)
- EIF5A (eukaryotic translation initiation factor 5A)
- EIF5A2 (eukaryotic translation initiation factor 5A2)
